Set: cell migration involved in gastrulation (GO:0042074)
Species: Caenorhabditis elegans
Database: WormEnrichr library Coexpression Predicted GO Biological Process 2018
Set type: genes predicted for the term from their co-expression with genes already linked to it

Genes (183):
aat-3 afd-1 alg-2 ama-1 ani-1 apc-17 apr-1 arid-1 atg-9 bet-1 cam-1 cbp-1 ccar-1 ccr-4 cdc-25.2 cdh-3 cdh-4 ced-11 ceh-44 cfz-2 chd-3 cht-1 clec-78 clr-1 cls-3
cmtr-1 cnt-2 coh-1 col-121 cpt-1 crb-1 crml-1 csk-1 daf-1 daf-19 dcap-2 dhhc-8 dlg-1 dpy-17 dpy-22 dpy-26 dpy-27 dpy-28 ebax-1 efn-4 egl-27 egl-46 elks-1 emb-5 epg-7
epi-1 evl-14 eya-1 F14B4.1 fmi-1 gck-4 gei-4 gex-2 git-1 grdn-1 hbl-1 hcp-6 him-1 hmp-1 hmp-2 hmr-1 hst-3.2 icp-1 ina-1 isw-1 jac-1 jmjd-2 kal-1 klp-20 lam-1
lam-2 lat-1 ldb-1 let-363 let-418 let-502 let-526 let-711 let-765 lex-1 lgl-1 lin-13 lin-36 lin-38 lrk-1 lrp-2 mab-20 magi-1 mbk-2 mcd-1 mel-11 mel-28 mep-1 mes-4 mrck-1
mtm-3 nab-1 noca-1 npp-10 npp-21 npp-3 nurf-1 par-3 pat-3 pbrm-1 phf-10 pkn-1 plx-1 plx-2 pole-1 pop-1 pqe-1 pqn-80 prp-8 ptp-3 R09E10.5 rbr-2 rgr-1 ric-8 rin-1
sam-10 sax-2 sax-3 sax-7 scc-3 sdc-1 sdc-3 sdn-1 set-16 set-26 sfa-1 sftb-1 sin-3 sma-1 smc-4 smk-1 snf-6 snrp-200 snx-27 soap-1 sor-1 spat-3 spc-1 spt-5 sptf-3
src-1 srgp-1 ssl-1 sup-17 sup-26 sup-37 sur-2 syd-2 syg-1 syg-2 tam-1 ten-1 tlk-1 tol-1 top-2 tra-2 trr-1 ubr-5 unc-33 unc-34 unc-40 unc-44 unc-5 unc-70 unc-71
unc-73 unc-84 vab-1 vps-50 wnk-1 xpo-1 zfp-1 zoo-1
